Organism: Homo sapiens
Source: GenCC gene-disease validity submissions

Genes (1):
- MEFV (MEFV innate immunity regulator, pyrin): strong (autosomal recessive, Labcorp Genetics (formerly Invitae)) PMID:12667444 PMID:21600797

Disease: familial Mediterranean fever, autosomal dominant
Identifier: MONDO:0007601
